# poly(A) RNA polymerase activity (GO:1990817)

Organism: Homo sapiens
Source: miEAA, GO Annotations indirect mature

microRNAs (408):
hsa-miR-18a-5p, hsa-miR-548aq-3p, hsa-miR-4731-5p, hsa-miR-342-3p, hsa-miR-181d-5p, hsa-miR-3146, hsa-miR-142-3p, hsa-miR-6779-5p, hsa-miR-6883-5p, hsa-miR-5582-3p, hsa-miR-7109-5p, hsa-miR-4666a-3p, hsa-miR-361-5p, hsa-miR-512-3p, hsa-miR-106b-5p, hsa-miR-186-5p, hsa-miR-550b-2-5p, hsa-miR-615-3p, hsa-miR-155-5p, hsa-miR-16-2-3p, hsa-miR-6759-3p, hsa-miR-140-3p, hsa-miR-302f, hsa-miR-4698, hsa-miR-6809-3p,
hsa-miR-6511a-5p, hsa-miR-548ae-3p, hsa-miR-106b-3p, hsa-miR-1827, hsa-miR-30b-5p, hsa-miR-301b-3p, hsa-miR-18a-3p, hsa-miR-302a-3p, hsa-let-7c-5p, hsa-miR-30a-5p, hsa-miR-6876-5p, hsa-miR-4518, hsa-miR-21-5p, hsa-miR-363-3p, hsa-miR-3689c, hsa-miR-1976, hsa-miR-3134, hsa-miR-489-3p, hsa-miR-139-5p, hsa-miR-520b-3p, hsa-miR-3685, hsa-miR-4257, hsa-miR-1911-5p, hsa-miR-486-5p, hsa-miR-549a-3p,
hsa-miR-625-5p, hsa-miR-662, hsa-miR-130a-3p, hsa-miR-6086, hsa-miR-6849-3p, hsa-miR-6864-3p, hsa-miR-4497, hsa-miR-1305, hsa-miR-548aj-5p, hsa-miR-152-3p, hsa-miR-4686, hsa-miR-26a-5p, hsa-miR-4701-3p, hsa-miR-8075, hsa-miR-557, hsa-miR-215-5p, hsa-miR-423-3p, hsa-miR-381-3p, hsa-miR-3924, hsa-miR-520c-3p, hsa-miR-3689a-3p, hsa-miR-6737-3p, hsa-miR-16-5p, hsa-miR-638, hsa-miR-3913-3p,
hsa-miR-3123, hsa-miR-320b, hsa-miR-4438, hsa-let-7b-5p, hsa-miR-6808-5p, hsa-miR-33a-5p, hsa-miR-7-2-3p, hsa-miR-6516-3p, hsa-miR-6873-3p, hsa-miR-450b-3p, hsa-miR-375-3p, hsa-miR-3176, hsa-miR-300, hsa-miR-4713-3p, hsa-miR-6512-5p, hsa-miR-658, hsa-miR-3163, hsa-miR-3201, hsa-miR-511-5p, hsa-miR-8066, hsa-miR-298, hsa-miR-299-3p, hsa-miR-642a-5p, hsa-miR-520h, hsa-miR-629-5p,
hsa-miR-6134, hsa-miR-3660, hsa-miR-455-5p, hsa-miR-301a-3p, hsa-miR-455-3p, hsa-let-7a-3p, hsa-miR-548aw, hsa-miR-548x-5p, hsa-miR-548aj-3p, hsa-miR-548j-3p, hsa-miR-181a-5p, hsa-miR-561-3p, hsa-miR-449c-5p, hsa-miR-7152-5p, hsa-miR-4804-3p, hsa-miR-302c-3p, hsa-miR-302b-3p, hsa-miR-32-5p, hsa-miR-195-3p, hsa-miR-3200-5p, hsa-miR-3065-5p, hsa-miR-4649-3p, hsa-miR-3680-3p, hsa-miR-1227-3p, hsa-miR-4468,
hsa-miR-4728-5p, hsa-miR-1185-1-3p, hsa-miR-548ah-5p, hsa-miR-7112-3p, hsa-miR-1294, hsa-miR-507, hsa-miR-4791, hsa-miR-7106-3p, hsa-miR-6845-3p, hsa-miR-7158-3p, hsa-miR-302e, hsa-miR-378a-5p, hsa-miR-106a-3p, hsa-miR-5699-3p, hsa-miR-4668-5p, hsa-miR-148a-3p, hsa-miR-4639-5p, hsa-miR-3655, hsa-let-7f-1-3p, hsa-miR-4478, hsa-miR-218-5p, hsa-miR-650, hsa-miR-619-5p, hsa-miR-142-5p, hsa-miR-19a-3p,
hsa-miR-590-3p, hsa-miR-3672, hsa-miR-4290, hsa-miR-6885-3p, hsa-miR-20a-5p, hsa-miR-548x-3p, hsa-miR-4433a-3p, hsa-miR-499b-5p, hsa-miR-1468-3p, hsa-miR-625-3p, hsa-miR-380-3p, hsa-miR-889-3p, hsa-miR-1251-3p, hsa-miR-6823-5p, hsa-miR-6869-5p, hsa-miR-6504-3p, hsa-miR-1200, hsa-miR-4476, hsa-miR-520a-3p, hsa-miR-4327, hsa-miR-526b-3p, hsa-miR-1277-5p, hsa-miR-582-5p, hsa-miR-6506-5p, hsa-miR-346,
hsa-miR-6871-5p, hsa-miR-382-5p, hsa-miR-6516-5p, hsa-miR-548ah-3p, hsa-miR-93-3p, hsa-miR-6511b-5p, hsa-miR-203b-3p, hsa-miR-92a-3p, hsa-miR-4711-5p, hsa-miR-4796-3p, hsa-miR-578, hsa-miR-4526, hsa-miR-93-5p, hsa-miR-383-3p, hsa-miR-2682-5p, hsa-miR-4284, hsa-miR-4424, hsa-miR-193a-3p, hsa-miR-377-5p, hsa-miR-4252, hsa-miR-328-5p, hsa-miR-548g-5p, hsa-miR-510-5p, hsa-miR-384, hsa-miR-7844-5p,
hsa-miR-4641, hsa-miR-367-3p, hsa-miR-20b-5p, hsa-miR-302d-3p, hsa-miR-548f-5p, hsa-miR-20a-3p, hsa-miR-137-3p, hsa-miR-4775, hsa-miR-193b-3p, hsa-miR-7106-5p, hsa-miR-548s, hsa-miR-1278, hsa-miR-6765-3p, hsa-miR-6811-5p, hsa-miR-33b-5p, hsa-miR-3689b-3p, hsa-miR-34a-5p, hsa-miR-6884-5p, hsa-miR-636, hsa-miR-3613-3p, hsa-miR-4742-3p, hsa-miR-3658, hsa-miR-4720-3p, hsa-miR-5008-3p, hsa-miR-5011-5p,
hsa-miR-320d, hsa-miR-1-5p, hsa-miR-372-3p, hsa-miR-5186, hsa-miR-1273h-5p, hsa-miR-202-5p, hsa-miR-484, hsa-miR-6785-5p, hsa-miR-183-5p, hsa-miR-17-5p, hsa-miR-519d-5p, hsa-miR-98-3p, hsa-miR-450b-5p, hsa-miR-25-5p, hsa-miR-4789-5p, hsa-let-7b-3p, hsa-miR-653-3p, hsa-miR-2115-3p, hsa-miR-6732-3p, hsa-miR-520d-3p, hsa-miR-374b-5p, hsa-miR-4538, hsa-miR-512-5p, hsa-miR-3612, hsa-miR-496,
hsa-miR-7151-3p, hsa-miR-4453, hsa-miR-96-5p, hsa-miR-940, hsa-miR-1262, hsa-miR-5197-3p, hsa-miR-4429, hsa-miR-181c-5p, hsa-miR-2276-5p, hsa-miR-5590-3p, hsa-miR-7-1-3p, hsa-miR-8062, hsa-miR-6851-5p, hsa-miR-30c-5p, hsa-miR-7107-5p, hsa-miR-5694, hsa-let-7f-2-3p, hsa-miR-6795-5p, hsa-miR-6887-5p, hsa-miR-653-5p, hsa-miR-4537, hsa-miR-101-3p, hsa-miR-640, hsa-miR-3926, hsa-miR-3622a-3p,
hsa-miR-6885-5p, hsa-miR-4494, hsa-miR-8485, hsa-miR-520d-5p, hsa-miR-6839-3p, hsa-miR-6807-5p, hsa-miR-101-5p, hsa-miR-7854-3p, hsa-miR-4760-3p, hsa-miR-192-5p, hsa-miR-4682, hsa-miR-30d-5p, hsa-miR-5006-3p, hsa-miR-190a-3p, hsa-miR-1301-3p, hsa-miR-6780a-5p, hsa-miR-4318, hsa-miR-4662a-5p, hsa-miR-5700, hsa-miR-19b-3p, hsa-miR-4735-5p, hsa-miR-6872-3p, hsa-miR-503-5p, hsa-miR-769-5p, hsa-miR-4487,
hsa-miR-181a-2-3p, hsa-miR-149-3p, hsa-miR-6074, hsa-miR-3664-3p, hsa-miR-30e-5p, hsa-miR-885-5p, hsa-miR-148b-3p, hsa-miR-877-5p, hsa-miR-345-3p, hsa-let-7e-5p, hsa-miR-558, hsa-miR-6840-3p, hsa-miR-3907, hsa-miR-548e-5p, hsa-miR-181b-5p, hsa-miR-1205, hsa-miR-324-5p, hsa-miR-92b-3p, hsa-miR-130b-3p, hsa-miR-4421, hsa-miR-10a-5p, hsa-miR-141-5p, hsa-miR-3929, hsa-miR-129-5p, hsa-miR-4307,
hsa-miR-3190-5p, hsa-miR-519d-3p, hsa-miR-4446-5p, hsa-miR-31-5p, hsa-miR-6833-3p, hsa-miR-3692-5p, hsa-miR-106a-5p, hsa-miR-6083, hsa-miR-1266-5p, hsa-miR-4695-5p, hsa-miR-6893-5p, hsa-miR-196b-3p, hsa-miR-5589-5p, hsa-miR-337-3p, hsa-miR-98-5p, hsa-miR-6793-5p, hsa-miR-2116-3p, hsa-miR-320a-3p, hsa-miR-331-3p, hsa-miR-34b-5p, hsa-miR-411-5p, hsa-miR-3666, hsa-miR-25-3p, hsa-miR-431-5p, hsa-miR-3609,
hsa-miR-520e-3p, hsa-miR-4680-5p, hsa-miR-410-3p, hsa-miR-6736-5p, hsa-miR-2467-3p, hsa-miR-7157-3p, hsa-miR-6792-5p, hsa-miR-4295, hsa-miR-3160-3p, hsa-miR-9-5p, hsa-miR-520g-3p, hsa-miR-4768-3p, hsa-miR-586, hsa-miR-24-3p, hsa-miR-5089-5p, hsa-miR-4719, hsa-miR-7160-5p, hsa-miR-299-5p, hsa-miR-4317, hsa-miR-335-5p, hsa-miR-3689d, hsa-miR-3074-5p, hsa-miR-665, hsa-miR-6748-3p, hsa-miR-6799-5p,
hsa-miR-6759-5p, hsa-miR-2392, hsa-miR-548am-3p, hsa-miR-454-3p, hsa-miR-6748-5p, hsa-miR-2277-3p, hsa-miR-320c, hsa-miR-485-5p, hsa-miR-4786-5p, hsa-miR-1910-3p, hsa-miR-7977, hsa-miR-197-3p, hsa-miR-524-5p, hsa-miR-570-3p, hsa-miR-1185-2-3p, hsa-miR-153-5p, hsa-miR-1234-3p, hsa-miR-4768-5p, hsa-miR-3622b-3p, hsa-miR-6883-3p, hsa-miR-3922-3p, hsa-miR-373-3p, hsa-miR-769-3p, hsa-miR-1266-3p, hsa-miR-5692a,
hsa-miR-5680, hsa-miR-4423-3p, hsa-miR-6499-3p, hsa-miR-30b-3p, hsa-miR-6892-3p, hsa-miR-3916, hsa-miR-129-2-3p, hsa-miR-4755-5p
